# response to mineralocorticoid

Organism: Homo sapiens
Source: Gene Ontology annotations
Aspect: biological process
Evidence codes: IEA electronic annotation

Any process that results in a change in state or activity of a cell or an organism (in terms of movement, secretion, enzyme production, gene expression, etc.) as a result of a mineralocorticoid stimulus. Mineralocorticoids are hormonal C21 corticosteroids synthesized from cholesterol and characterized by their similarity to aldosterone. Mineralocorticoids act primarily on water and electrolyte balance.

Genes annotated directly (1):
- KRAS (KRas proto-oncogene, GTPase): involved in, IEA

Further genes annotated to more specific terms (33):
STK39, AIFM1, PRKN, PTPRC, CARTPT, AANAT, FOXO3, FOSB, EDN1, PRKCA, GPER1, NEFL, UCN3, PARP1, FOS, CALM3, HCN2, SLC12A3, CCND1, SCNN1A, WNK4, SH3RF1, CARD9, GRM5, SCNN1D,
SCNN1G, RPL27, INHBA, CYBB, CSN1S1, SCNN1B, CYBA, AVPR1A

Identifier: GO:0051385
Synonyms: response to mineralocorticoid stimulus
Parent terms: is a response to corticosteroid
Child terms with annotated genes: response to corticosterone (13); cellular response to mineralocorticoid stimulus (9); response to 11-deoxycorticosterone (1); response to aldosterone (17)
